GO term: membrane fusion
Species: Arabidopsis thaliana
Database: Gene Ontology annotations
Description: The membrane organization process that joins two lipid bilayers to form a single membrane.
Identifier: GO:0061025
Synonyms: cellular membrane fusion
Parent terms: is a membrane organization
Child terms with annotated genes: organelle membrane fusion (51)
Aspect: biological process
Evidence codes: IBA biological aspect of ancestor; IDA direct assay; IEA electronic annotation; IMP mutant phenotype; TAS traceable author statement

Genes annotated directly (24):
- AT1G08350 (Endomembrane protein 70 protein family): acts upstream of or within, IMP PMID:11591731
- DMP1 (transmembrane protein, putative (DUF679 domain membrane protein 1)): involved in, IDA PMID:22530652
- GC6 (golgin Putative 6): involved in, IBA
- SNAP29 (synaptosomal-associated protein SNAP25-like 29): acts upstream of or within, TAS PMID:11115874 | involved in, IEA
- SNAP30 (soluble N-ethylmaleimide-sensitive factor adaptor protein 30): acts upstream of or within, TAS PMID:11115874 | involved in, IEA
- SNAP33 (soluble N-ethylmaleimide-sensitive factor adaptor protein 33): acts upstream of or within, TAS PMID:11115874 | involved in, IEA
- SYP111 (syntaxin of plants 111): acts upstream of or within, TAS PMID:11115874
- SYP112 (syntaxin of plants 112): acts upstream of or within, TAS PMID:11115874
- SYP121 (syntaxin of plants 121): acts upstream of or within, TAS PMID:11115874
- SYP122 (syntaxin of plants 122): acts upstream of or within, TAS PMID:11115874
- SYP123 (syntaxin of plants 123): acts upstream of or within, TAS PMID:11115874
- SYP124 (syntaxin of plants 124): acts upstream of or within, TAS PMID:11115874
- SYP125 (syntaxin of plants 125): acts upstream of or within, TAS PMID:11115874
- SYP131 (syntaxin of plants 131): acts upstream of or within, TAS PMID:11115874
- SYP132 (syntaxin of plants 132): acts upstream of or within, TAS PMID:11115874
- SYP21 (syntaxin of plants 21): acts upstream of or within, TAS PMID:11115874
- SYP23 (syntaxin of plants 23): acts upstream of or within, TAS PMID:11115874
- SYP31 (syntaxin of plants 31): acts upstream of or within, TAS PMID:11115874
- SYP32 (syntaxin of plants 32): acts upstream of or within, TAS PMID:11115874
- SYP41 (syntaxin of plants 41): acts upstream of or within, TAS PMID:11115874
- SYP42 (syntaxin of plants 42): acts upstream of or within, TAS PMID:11115874
- SYP43 (syntaxin of plants 43): acts upstream of or within, TAS PMID:11115874
- VAM3 (Syntaxin/t-SNARE family protein): acts upstream of or within, TAS PMID:11115874
- VAMP711 (vesicle-associated membrane protein 711): acts upstream of or within, TAS PMID:15876431

Genes annotated directly: involved in, IEA (14):
- VAMP727 (vesicle-associated membrane protein 727)
- VAMP726 (vesicle-associated membrane protein 726)
- AT1G54110 (Membrane fusion protein Use1)
- SYP81 (syntaxin of plants 81)
- VAMP721 (vesicle-associated membrane protein 721)
- ATBET12 (Target SNARE coiled-coil domain protein)
- VAMP723 (vesicle-associated membrane protein 723)
- VAMP725 (vesicle-associated membrane protein 725)
- VAMP713 (vesicle-associated membrane protein 713)
- VAMP712 (vesicle-associated membrane protein 712)
- VAMP724 (vesicle-associated membrane protein 724)
- VAMP714 (vesicle-associated membrane protein 714)
- AtSec20 (Sec20 family protein)
- SAR1

Further genes annotated to more specific terms (33):
- AT1G16225 (Target SNARE coiled-coil domain protein)
- AT1G16230 (Target SNARE coiled-coil domain protein)
- AT1G72960 (Root hair defective 3 GTP-binding protein (RHD3))
- AT2G36300 (Integral membrane Yip1 family protein)
- AT3G52760 (Integral membrane Yip1 family protein)
- AT5G52270 (SNARE-like superfamily protein)
- ATSYP24 (syntaxin)
- ATYKT62 (Synaptobrevin family protein)
- GFA2 (gametophytic factor 2)
- GOS11 (golgi snare 11)
- GOS12 (golgi snare 12)
- MEMB11 (membrin 11)
- MEMB12 (membrin 12)
- NPSN11 (Putative plant snare 11)
- NPSN12 (Putative plant snare 12)
- NPSN13 (Putative plant snare 13)
- RHD3 (Root hair defective 3 GTP-binding protein (RHD3))
- RL2 (Root hair defective 3 GTP-binding protein (RHD3))
- SEC22 (Synaptobrevin family protein)
- SETH5 (transducin family protein / WD-40 repeat family protein)
- SGR4 (Vesicle transport v-SNARE family protein)
- SYP51 (syntaxin of plants 51)
- SYP52 (syntaxin of plants 52)
- SYP61 (syntaxin of plants 61)
- SYP71 (syntaxin of plants 71)
- SYP72 (syntaxin of plants 72)
- SYP73 (syntaxin of plants 73)
- TNO1 (TGN-related, localized SYP41 interacting protein)
- VCL1 (vacuoleless1 (VCL1))
- VPS41 (vacuolar protein sorting 41)
- VTI13 (vesicle transport V-snare 13)
- VTI1B (Vesicle transport v-SNARE family protein)
- YKT61 (SNARE-like superfamily protein)
